Organism: Saccharomyces cerevisiae S288C
Source: Gene Ontology annotations
Aspect: biological process
Evidence codes: IDA direct assay; IEA electronic annotation; IGI genetic interaction; IMP mutant phenotype

Genes annotated directly (8):
- SEC14: involved in, IGI with PIK1 PMID:10567405; IMP PMID:10567405
- CSR1 (Csr1p): involved in, IGI with CKI1 PMID:16262726; IGI with SEC14 PMID:16262726
- MSS4 (1-phosphatidylinositol-4-phosphate 5-kinase): involved in, IEA
- CDS1 (phosphatidate cytidylyltransferase): involved in, IMP PMID:2832385; IMP PMID:8557688
- PLB3 (lysophospholipase): involved in, IDA PMID:10497163; IMP PMID:10497163
- FAB1 (1-phosphatidylinositol-3-phosphate 5-kinase): involved in, IEA
- SFH5 (Sfh5p): involved in, IGI with CKI1 PMID:16262726; IGI with SEC14 PMID:16262726
- INP54 (phosphoinositide 5-phosphatase INP54): involved in, IEA

Further genes annotated to more specific terms (17):
- CMD1 (calmodulin)
- CST26 (putative acyltransferase)
- FIG4 (phosphatidylinositol-3,5-bisphosphate 5-phosphatase)
- FMP30 (N-acetylphosphatidylethanolamine-hydrolyzing phospholipase D)
- INM1 (inositol monophosphate 1-phosphatase INM1)
- INM2 (inositol monophosphate 1-phosphatase INM2)
- INP51 (phosphoinositide 5-phosphatase INP51)
- INP52 (phosphatidylinositol-3-/phosphoinositide 5-phosphatase INP52)
- INP53 (phosphatidylinositol-3-/phosphoinositide 5-phosphatase INP53)
- MET22 (3'(2'),5'-bisphosphate nucleotidase)
- MLG1 (putative acyltransferase)
- MUM3 (Mum3p)
- PIS1 (CDP-diacylglycerol--inositol 3-phosphatidyltransferase)
- SAC1 (phosphatidylinositol-3-phosphatase SAC1)
- VAC14 (Vac14p)
- VPS30 (beclin 1)
- YMR1 (phosphatidylinositol-3-phosphatase YMR1)

GO term: phosphatidylinositol metabolic process
The chemical reactions and pathways involving phosphatidylinositol, any glycophospholipid in which a sn-glycerol 3-phosphate residue is esterified to the 1-hydroxyl group of 1D-myo-inositol.
Identifier: GO:0046488
Synonyms: phosphatidylinositol metabolism; phosphoinositide metabolic process; phosphoinositide metabolism; PtdIns metabolic process; PtdIns metabolism
Parent terms: is a glycerophospholipid metabolic process
Child terms with annotated genes: phosphatidylinositol biosynthetic process (4); phosphatidylinositol catabolic process (1); phosphatidylinositol acyl-chain remodeling (3); phosphatidylinositol dephosphorylation (10)
